# negative regulation of macrophage differentiation

Organism: Macaca mulatta
Source: Gene Ontology annotations
Aspect: biological process
Evidence codes: IEA electronic annotation; ISS sequence or structural similarity

Any process that stops, prevents, or reduces the frequency, rate or extent of macrophage differentiation.

Genes annotated directly (3):
- TAOK3 (TAO kinase 3): involved in, IEA
- ADIPOQ (adiponectin, C1Q and collagen domain containing): involved in, IEA; ISS
- C1QC (complement C1q C chain): involved in, IEA

Identifier: GO:0045650
Synonyms: down regulation of macrophage differentiation; down-regulation of macrophage differentiation; downregulation of macrophage differentiation
Parent terms: is a negative regulation of myeloid leukocyte differentiation; is a regulation of macrophage differentiation
Regulates: negatively regulates macrophage differentiation
